# type III interferon-mediated signaling pathway

Organism: Bos taurus
Source: Gene Ontology annotations
Aspect: biological process
Evidence codes: IEA electronic annotation

The series of molecular signals initiated by type III interferon binding to its receptor on the surface of a target cell, and ending with the regulation of a downstream cellular process, e.g. transcription. Interferon lambda is the only member of the type III interferon found so far.

Genes annotated directly (1):
- IFNG (interferon gamma): involved in, IEA

Identifier: GO:0038196
Synonyms: type III interferon signaling pathway; type III interferon-activated signaling pathway
Parent terms: is a interferon-mediated signaling pathway; part of cellular response to type III interferon
